# BIOCARTA_BARRESTIN_PATHWAY

Organism: Homo sapiens
Source: MSigDB C2, Enrichment Map gene sets

Genes (10):
ADCY1, AP2A1, AP2M1, GNAS, GRK2, KCNA1, KCNA2, KCNA3, PLCB1, PPARA
